Gene set: NANOG-16518401-MESC-mouse
Species: Mus musculus (genes given as human orthologs)
Database: Harmonizome dataset ChEA Transcription Factor Binding Site Profiles
Study: PMID:16518401
Set type: transcription factor binding site profile
Association: gene-transcription factor binding site profile associations from low-throughput or high-throughput transcription factor functional studies
Measurement: association by data aggregation

Genes (2540):
OR7A17, AHI1, COX6A1, KHDRBS1, PTPRG, CBFA2T2, FBXW4, HEXIM2, PDSS1, EYA4, EYA2, PLA2G10, LRRC2, POLR1H, SAMSN1, DROSHA, PRAF2, ALK, TMEM209, ABR, TRAPPC8, PXDC1, LYPLAL1, KMT2E, LHPP,
BCKDK, ZNF516, VEPH1, NFATC2IP, IFNA13, SOS1, SMAD5, HPGD, PGAM5, DLST, HOXB1, GSTT2, TTPA, LIF, SLC4A10, TUBGCP2, TKT, EIF4EBP2, SPAM1, NAB2, FGFR2, DNAAF10, UCK2, ZNF623, DUSP4,
MLLT3, PPP1R9A, KMT5B, CCDC86, ETV5, ZFP36L1, BNC2, RPS6KA5, TRIAP1, KHDC3L, CFL1, BCL2L10, EED, ACVRL1, UFSP2, ANK3, PLEKHH2, ARMC2, SMS, SFXN2, NKX6-1, GPR88, NFKBIA, IFNA2, HORMAD2,
ZFP57, KLC4, SLC6A1, CDH4, RAD51C, AUTS2, ZNF397, RABIF, RPL18A, SLX4, CKAP4, SYT9, CERT1, CISD1, CEP19, WDR12, IST1, MANBAL, LIME1, SPRYD4, SELENOK, PRKAR2A, ESAM, JARID2, PHF12,
ASCC1, NCK2, PDZRN3, NODAL, CES5A, FAAP24, MS4A7, ADCY4, STRA8, ACOD1, SVEP1, FAM204A, UROC1, TAMALIN, CERS2, IQGAP1, MCM3, MYO6, EDARADD, SERPINB6, CCDC124, SAT1, MRPL47, KAT2B, GRIA4,
AHCTF1, GLI3, OMA1, EEFSEC, ZNF423, CDX4, STX16, RYR2, MS4A10, PIGT, GATC, BCL2L1, CTSF, FEM1A, SLC20A1, ARL8A, GTF2A1, VPS25, B3GNT6, DNAJC15, CANX, MPDU1, PABPC4, USP28, ZNF536,
CCDC88C, TOR4A, DNASE1, GRM1, POT1, KANSL1L, NEDD4, LYPD6B, TOR1A, BTG1, HYAL2, VTI1A, NGDN, CRADD, HSPB8, OXA1L, HTRA1, MEAF6, EIF2B5, MOBP, TANK, KCNK5, SIK1, CHST1, ARHGEF2,
KYNU, RTEL1, CXCL12, SMAD1, KCTD9, TMEM130, MRPL15, SSU72, MYH6, RTN4, ITGB6, SEPSECS, GLDC, FGD1, HPD, RHOBTB3, URI1, UFL1, CCT3, GFRA1, GRIN2A, SULF2, FGF19, C21orf91, EFL1,
LGI2, ATG4C, FUS, STK35, ARHGAP8, PLD1, DNASE2B, GNAS, SLC35F1, UACA, MAP3K7, LGALS8, NUCKS1, L3MBTL3, SALL3, YIPF5, GINS2, TCF21, NWD1, SPATA16, LRRN1, MAP3K3, TPD52L3, METTL23, HSD17B3,
SUFU, PTCH1, KLHL8, CCDC141, TRIB2, CFAP418, NATD1, AR, SMPDL3B, CHST3, SLC26A5, DONSON, NSG2, XRCC2, SCHIP1, SYT8, BBS2, RANBP17, UGT2B28, SLC27A4, KLF7, NPSR1, DEPTOR, DSTN, PDLIM1,
FBXO36, SALL1, CAB39L, MTF2, TOM1, ZNF428, NFATC4, MRPL58, TMEM64, AMACR, LTB, NFIB, SCRN3, FGF14, ZBTB7C, MCM6, TOP2B, FKTN, AGTR1, MTDH, LRRC8D, SIRPA, KCND1, STARD13, RCL1,
TPPP3, ZMYM2, ARIH2, DCP1A, FPGS, CD248, GPR84, AIF1, TXNL4A, CSDE1, SIX4, LARP6, SEPTIN11, TNFSF11, ANAPC10, ESCO2, SMARCA2, HLA-A, GDF3, ANKFY1, LNPEP, PCDHA11, ZSWIM7, TNRC6B, SLC2A3,
DYNLT2, CENPV, PBX3, FUT9, PHOSPHO1, TTC23, FHIP2A, TFE3, UHRF2, BRMS1, UQCR10, ACTN1, ZNF706, HOOK3, ADCYAP1, MTERF3, TUBA4B, SLC29A2, PLAGL1, SPIDR, DLGAP4, TIPARP, CWF19L2, CTH, RBBP7,
CCDC191, TIMP4, EZH1, SLC9A9, CELSR2, FBXO4, IFITM1, PSMG1, RPS19BP1, STK16, ADGRL3, PGRMC2, RABEP1, HYAL1, CD9, ZNF277, IL17RA, TGIF2, PGS1, TMPRSS13, VTCN1, MSI2, FGF18, NOA1, RBM45,
SLIT3, TMUB2, SPOCK1, PPM1D, ATF7IP2, HLTF, NKAIN2, ROPN1, SRP9, CLOCK, ATOH7, SPIRE1, E2F5, UBE2K, CD80, SIGLEC5, POLE4, RDM1, NUDT9, DAGLA, AKAP9, NMUR1, FOXP4, OS9, ERC2,
GABBR1, UBE2E2, MTHFD1L, DNAH17, MAPK14, PML, NECTIN3, DRC8, MUSTN1, PODXL, TNIP3, TSR2, IFRD2, DNMT3B, SCG2, MREG, DIP2C, ZW10, ISLR, ARC, MTHFD1, ACBD4, TIMM17B, CPSF4, PKMYT1,
LRRC28, RBMS3, MUL1, NKAIN1, ARHGEF1, DPPA5, ELFN1, CDK9, ATP6V0A4, SETD7, H2AX, PIM1, ADAR, GSX2, CCDC81, PRDM5, CCDC33, EIF4EBP1, CPA4, IL17RD, C16orf46, FLT4, CABP1, LPP, ABHD5,
COMMD4, FGFR1, CD164, RETSAT, GEM, COX19, THRA, SSR2, GJB1, DUSP11, BNIP3, CXADR, CASP8, PTPN12, LLGL2, CPB1, ZBTB24, SH3PXD2A, PON2, LCA5, EOMES, IGF1R, AMFR, ARL4D, MYO19,
ABCA7, FBXO27, CHLSN, MYL9, NPM1, PIK3C2A, CTNNA1, TEAD1, OC90, ANO1, DHRS7B, NDUFAF4, GOLGA5, HNRNPD, DOCK2, CA12, PABIR1, SNCG, RPAP1, ATL3, TBX18, FMR1NB, BCL7B, ZMYM3, DPYS,
HIKESHI, AKAP7, MRPL42, LYPLA1, ADNP, OXR1, RAD21, KCNB1, NGRN, NSMAF, MON2, FBXO15, PIGB, OTP, WDR73, BTD, RDH10, ADAMTS9, MAP3K5, SLC2A2, RCN1, NSMCE2, ENO4, PIP5K1A, MRPS2,
SPSB1, DPYD, SELENBP1, PTGES, PTPRN2, CST9, VKORC1, RUFY3, CDH3, AFG3L2, RABAC1, MARK2, MPPED1, CHST7, FRYL, CACNA2D3, GALNT2, MTNAP1, PDLIM3, CDCA7, PDCD6IP, SOX12, TMSB4X, IMPA1, TP63,
NDUFS4, ANO10, SLCO2A1, CHAT, CD83, RPL36, STEAP1, UBXN10, ACADS, HMOX2, PIGV, LCMT1, TRIP6, GSPT1, ZC3H12A, ITGB5, PTGIS, MYO1B, POMGNT2, NUP205, RFC4, ASTN2, AP3M1, IGFBP2, DPH7,
RAB37, AP3B1, NR0B1, PIK3R4, JAM2, C9orf50, LEF1, TNNI3K, TMEM229A, QTMAN, RAB12, DIDO1, MAPK13, COL13A1, CRY1, TACC2, TPM4, SEZ6, MAP3K1, DYNC1I1, ENOPH1, SIKE1, GSC, FOXN4, HELZ,
ZHX2, HNRNPM, KIF18A, CLIP3, NMNAT2, KLF6, SYN3, SLC38A11, PTBP3, RNASE10, KIFC3, VCF1, HERC1, HK2, RARB, WDR91, PARP14, ZNF608, SLCO5A1, EPOP, LATS2, GSK3B, ALPI, STAT6, TFRC,
LRRTM4, PRKG1, MPLKIP, APOH, ABCB10, PRPF39, EBP, RAB39A, PGLYRP3, BOC, LRRCC1, FZD5, IFITM2, GID8, AFF4, USP27X, SHOX2, UTRN, HSDL1, FRMD4A, BRWD1, GPD2, EGFLAM, AOAH, STK32C,
POLI, ADAMTS18, B3GNT7, MAPRE2, TADA2A, RBFOX1, TSACC, AFF3, EPHB1, MTERF1, CBX7, RNF125, OSM, CPA6, CDIP1, LRRN2, ALAS1, HECTD2, TWSG1, SLC20A2, TBC1D10B, EPB41L1, BEX3, HGF, PXDN,
UBR1, MKRN1, MIB2, MMP11, WDR27, BARX2, FAT3, NOD1, BRD8, NKRF, PLAUR, TMEM131L, ZNF655, SLC44A1, NOTCH2, PNP, IL6R, DDC, RASSF1, RYBP, RUVBL1, FAM53A, PALD1, ADK, ADORA1,
GTSF1L, ZCCHC9, CASQ2, GCLC, BAG3, EFR3A, MMP14, FGF3, TRPC5, DOCK4, NXPE4, CFDP1, CSTB, CUL3, COMMD7, SUCLG2, PCDH8, NIPAL2, TBKBP1, DCTN4, ETAA1, SLC37A1, CD8A, CUL7, ZMAT4,
SOX6, PAWR, F2RL1, EIF5B, GPNMB, ERRFI1, DUSP16, ARHGAP45, BCAT1, TNFRSF19, PAQR8, OTUD7A, FBXL3, CSMD1, TRAPPC9, UNC119B, UNC5C, PRDX1, IGFBP5, SPOCK2, CBFB, NSD1, KCNK1, GRB10, MT3,
RRP1B, PPTC7, RAD54L2, TENM4, RALBP1, PPIH, ZDHHC23, KCNJ9, SPMAP1, RPL11, CD68, TTLL11, ITGA9, SCPEP1, SPIC, RAB1B, C2CD2L, PRSS8, NDFIP1, TM4SF1, TSPYL1, RIMS2, CCDC57, EXOC4, C11orf24,
BPHL, CYYR1, NSD2, CASTOR1, PHF11, TRAP1, B4GALT5, NFAT5, POLR1B, ZFR, CHN2, PPP2CB, MAP3K8, USP16, LIMK2, RTTN, DTWD2, NFE2, SRC, TEX19, ZC3HAV1L, ELAPOR1, FAM124B, VCL, MOV10,
SYAP1, DOC2B, IFT52, HNRNPDL, UPP2, MLLT6, PDXDC1, GLUD1, SDHA, TUBB6, MARCKS, WDR82, ATE1, ZNFX1, SNX29, PORCN, NRG4, PLEKHF2, NAGK, PROS1, SGCE, DISC1, FZD8, PLA2G2C, RABEP2,
CLMP, EMP2, SYS1, MCTP1, DNAJC28, ZBTB44, SOX2, TSEN54, PNO1, VNN3P, FASN, SHQ1, ZNF175, CDYL2, RIN1, THADA, PHF21A, SNX10, ITPKA, DACT2, NUBPL, SLC25A26, ABHD2, VPS41, NCKAP1L,
PAFAH1B1, XRN2, HNRNPU, HSPA4, ACVR1B, SLC18A1, CNTN2, MAPKAP1, TDRP, HIVEP2, UTP6, RAVER1, RASSF3, DDR2, GRIN2B, FNDC10, CCR9, ZFHX3, CMSS1, NPL, IFITM3, EMC8, SIRAL1, CELF6, RAP2C,
SYK, RFX3, CDC37L1, ZSCAN2, ADO, PRDM1, WNT3, PCCB, GPATCH1, TBCB, REEP3, RGMA, FGF20, RBPMS, BMPR1A, GRAMD2B, RPS13, PACRG, CD180, CINP, CHEK2, USP5, PAN2, TERF1, NPY1R,
KLF4, ZFP1, ZDHHC1, DACT1, PPP1R15B, RAD23B, SYNE4, PRKN, CPSF4L, PEF1, LGR4, RABGAP1L, EPC1, EIF4E3, CCDC120, CRIPTO, HEXB, AK5, OSBPL9, TIAL1, CCDC14, IL23A, NF1, BRD1, RGS12,
MORC1, CD79A, PLA2G2F, ADH7, SPTLC2, TRIP12, TNFSF13, FTSJ1, GTF3A, FOXN3, TRIM35, TLN2, RPE65, ACCS, ALG13, MED17, AVPI1, SLC35F3, GALK1, PLEC, ITSN2, STK38, SMARCB1, GNGT2, C9orf78,
AMDHD1, SVIL, PPBP, STK31, HNRNPR, BATF, WDFY3, HSD3B1, TMEM79, LRRFIP1, S1PR1, TDRD3, KDM5B, SIPA1L1, PDE1C, SMIM12, EXT1, DGLUCY, CHORDC1, MAP1S, ZNF143, FOXC1, GPC3, SATB2, ADAM23,
GALNT1, KIF1B, RBMS2, DST, BCO1, PCMT1, MYC, TBX5, HNMT, FKBP4, ADPRM, CKS1B, PPP4R1, CEP57L1, SLC12A9, MDM4, KIRREL3, KAT8, CNOT11, SUSD6, ACADL, XRCC1, SNTG1, SYT13, SLC25A13,
MME, PKIA, SERPING1, LRFN2, NCOA7, CCDC172, ZDBF2, RPUSD4, CNTN3, TXNDC17, MRPS12, TRUB2, DKK1, GPR107, SNCB, ESX1, SIX1, PLA2R1, ZIC5, SLC35B4, SGMS1, MANBA, TCF19, NEFL, CCDC150,
ORC5, BGLAP, PKNOX2, DOCK5, SLC25A44, TPI1, NPNT, AP5M1, SEMA3B, ELMO1, PDE9A, TENM2, TP53BP1, NCOA2, ODF1, GJC1, NRCAM, GSKIP, MYO5A, CACNA2D2, FGFBP1, ADCY8, ZFP64, CFAP57, CHD1,
ADAM19, WWOX, NCAM1, SIN3B, CMYA5, MYT1L, ZCCHC10, F2R, SACS, ABI2, SUPT6H, LEFTY1, NCOR1, PUS1, TAF5L, SLC46A2, CYB5R1, GABRA1, AQP8, CKAP2L, SCAMP1, MT4, MAP2K3, TRIL, F11R,
HACD2, ZNF24, PRRC2A, PRF1, POP1, ST8SIA1, ZNF385B, ZNF287, LYRM1, MED12, PTH2R, SDC4, RPE, CTNND1, PGAP6, TMPRSS11D, KNOP1, EFTUD2, ABCA4, ABCG4, GINS3, MPV17L, GNAL, NRARP, HSDL2,
RPS6KL1, MYPN, CDCA3, PELO, ESRRB, TNFAIP6, CEP68, HCRTR2, PRKCB, KRTAP13-1, LOXL1, DDX59, PECR, SLC35G1, LTA, CD38, BCAR1, CLYBL, RIGI, PIWIL4, METTL15, CXCR3, PCDH1, TTBK1, DPM1,
SLC60A2, ODAD4, ST8SIA6, ITPRID2, SPNS1, STAT2, GPX1, METTL18, SGK1, BMP4, ASIC2, XPNPEP1, SCML4, CYB561D2, FGR, CEL, CNIH2, KBTBD3, ZNF292, EIF4G3, GATA3, TBCCD1, ZNF248, PDE1B, OOEP,
RIT2, RALYL, OGFOD3, TMEM132D, IREB2, APBB1IP, STING1, ZNF25, MS4A5, BBS9, DARS1, ETS2, CST3, CUL5, SLC25A40, TMEM232, LAMB3, RANBP2, RAB3GAP2, HAL, MDGA2, MDM2, TNKS, CMAS, SLC35F5,
DNAJC3, RHOF, COL3A1, SPATA24, CAP2, CHRNB4, DHX9, GJB5, PREP, RAB28, MMP23B, ZNF710, IMPG1, DCAF12, EPB41L3, PLEKHG3, ANKLE2, MYBPH, DYNLL1, GART, DTX3L, FOXB1, ABI1, XDH, KCTD16,
PRKD1, GAD2, PITRM1, EXT2, LRIG1, WDR45, SMYD1, DNM2, ABTB3, CSGALNACT1, RNF135, NRXN2, EGLN3, SYT7, GPR158, MTPAP, PRPF18, SRGAP2, ANAPC16, SPEN, HCFC1R1, BMPER, EPS8, RNF149, CNOT6,
PLEKHA7, NECAP1, MSRB2, SYT1, FKBP5, CLDN9, PGM1, DYNC2H1, DMAC1, NTN1, UBE2H, ABCC12, LMBRD2, RPL8, RBFOX2, UNC5D, CAPNS1, CYTH1, USO1, TRIM44, ZXDC, FOXO4, PQBP1, MICAL1, KIAA1217,
SEC16B, PLIN3, PAPPA, DENND5B, RPSA, CYP3A5, SYNPO, LRP10, RPS23, MSX2, UOX, TPX2, MYO3A, COBL, REST, SEMA3E, SULF1, CLDN4, EIF4A2, VWC2, UMPS, CDYL, TUBA1C, KCNJ16, B4GALT1,
RRM1, SRD5A3, UBE2G1, PYGL, CHD2, PAX1, MSGN1, RSPO3, ST3GAL1, SESTD1, PNPT1, SLC7A8, ARID5B, TCP11L2, TLR4, GTF2A1L, AMMECR1, RARS1, CNOT2, CYREN, GBX2, IGFBPL1, RFNG, PIERCE1, ARID1A,
C17orf100, PRKAG2, WDR17, DUSP14, TRMT10B, STOML1, B4GALT6, NIBAN1, GLRX5, TMCO1, SERBP1, GHRH, SRRM4, NME4, CD59, MRPL2, TUBB4B, FERMT2, NONO, EXOSC3, PHYHIPL, LY75, RAB11FIP4, LTB4R, KCNA3,
STEAP2, RPL23, CTNNAL1, NRXN1, ASCC2, ADORA2B, TFAP2C, MYL11, TMEM131, GBP1, UGT2A3, UFSP1, COIL, GLOD5, CLDN6, TNFSF4, ULK1, ANKRD26, KAZN, SLC25A15, PCGF6, SLC35D3, TMEM40, LRP1B, HYAL3,
TUBB2A, TEFM, GOLT1A, TRAF1, TPM1, PLEKHA6, TPD52, TRIM60, MCPH1, PIAS2, PLCL2, FNDC3B, CHGA, DDX27, SDR9C7, PTGDR, OSTM1, LRP11, LEFTY2, FEZF2, HES1, SCAPER, KLHL13, BCOR, ZNRF1,
TCF12, MPPE1, DENND2A, LAMTOR2, HAP1, UCMA, FMR1, PIGL, COX4I2, SCD, MTMR3, C6orf120, TYW3, NUDT4, CSRP1, LYZL1, MIF, ADAMTS10, NYAP2, RBM22, PCDHGA7, RIF1, NDUFA8, IKBKE, CASC3,
ID1, PPIL1, TLR8, SPACA9, AASDHPPT, ARHGEF18, SMARCA5, PPP1R42, NMT1, MRPS31, CD2BP2, ZFAND1, YBX1, OTOR, CLSTN2, BTBD9, PUM1, ATP1B1, CDC37, RIOK1, SPMIP3, RHPN2, ADA, CD8B, COQ5,
PTEN, FOXN2, LRRC23, MCUR1, POLR3K, TMEM94, STIM1, ZGPAT, RP2, F11, PRKCD, HLA-E, KDM4C, GSR, MORF4L1, THBS2, MYO1F, PDE6D, TRIQK, SEC61G, URM1, STPG1, PPP1R11, LST1, TRIM25,
MC3R, KIRREL1, RAD18, TET2, NPAS3, LGR5, ANTXR2, NICN1, MAP4K3, SPESP1, SHPRH, EFNB1, HIGD1B, PSORS1C2, TOPORS, COG1, SLC6A6, FAR2, LAMTOR1, KIF14, TMEM38A, ACTR8, TFCP2, ADAM29, SLC25A28,
COCH, KAT7, AGK, NGLY1, ENAH, UST, ZIC2, CNOT10, MAN2C1, EN2, TMCC3, GRAP2, TTL, MYH9, SLC25A20, NELFB, AOPEP, IMMP2L, FOSB, POLR2I, UBE2A, AGER, EPS15L1, PCGF2, PCDH7,
FBLN5, SLC6A9, INA, PHF10, STARD9, TANC1, HDHD5, UVSSA, FAM168A, UPP1, DLGAP1, RCHY1, SERTAD2, TIMMDC1, RAB20, ALDH1B1, ETFBKMT, CRYGS, DNAAF1, CTNND2, TDH, CCR7, RAI14, POU6F2, MYCN,
UBXN8, TSPAN17, TLE4, ENC1, TFCP2L1, CCT8, PMF1, SMARCAD1, DNAAF11, DENND1A, GABRG1, ACTR2, TCN2, RALGPS2, KATNB1, MAN1C1, KDM4B, STRA6, TXNDC15, RAD51B, CDC25A, FAF1, COL4A2, CCDC127, SLC15A1,
EPHA4, MYB, CCL27, ZC3H11A, APBB2, NDUFAF1, RPAP3, YIF1A, OAS3, LVRN, RAC2, CHAF1B, CNP, IL20RA, RPP30, RPS6KA1, BRIP1, FIGNL1, TAL2, ERP44, SRSF2, CYRIA, CLIC5, NUP107, RPN2,
LMX1B, SNAI1, PPP4R4, CNPY1, FRMD4B, ZYG11A, TNK2, ARID3B, GBP4, DDIT4, SFMBT2, COA7, KDM6B, EFEMP2, SFTPD, GFUS, MARCHF7, SPRY2, CSNK1E, AGAP1, NAA40, IDH2, SSNA1, PIGK, LRRC1,
TBC1D16, RRAGC, CCT8L2, C4orf51, PRPF8, OR5B3, KLC2, EPCAM, INHBA, C1D, GFM1, KLF9, TRA2A, RAN, PLA2G4E, TMEM17, DNER, ITGA5, PHAF1, CLEC4E, TIAM2, ATP6V1G2, CTCF, LASP1, PKD1L2,
XBP1, SLC71A1, TBL1XR1, ATP8A2, MRPL9, NEDD4L, APOF, OR8D2, PGD, CADPS, TEX44, SPARC, ADAMTS7, AKR1B10, LILRB4, SKP2, IPMK, RPH3AL, ACTN4, DSTYK, CA8, PARD6G, SSMEM1, ASPA, TMEM184C,
TNFRSF12A, ABCB5, TMEM63A, NRDC, SLC25A5, TRPM3, FCGR1A, GPBP1, NACC2, NPFFR2, DLGAP2, XPNPEP2, RFX4, LETMD1, SF1, CARD14, GNMT, AKAP19, MALT1, CDK11B, ANKRD10, DNAJC7, NXN, KCNMA1, GOLGA4,
RMDN2, MAPK6, CHMP4C, PHLDA3, KCNS3, SLC22A23, STARD6, CORT, ANTXR1, PPIP5K1, ZIC3, GJA4, IGF2BP1, ZFP37, CDK13, MYO3B, MGAT5, CBY3, FAM110B, FBXL8, SFRP2, ZNF462, LAMC2, YTHDF2, PLEKHM3,
TRIM24, H3C3, FYN, MLXIPL, TPCN2, RALA, C1orf210, SLC17A9, ZBED4, TMEM50A, GNS, NAA30, PLA1A, MATCAP1, COX10, CHRNA9, TMEM65, PARP9, PSMF1, SNCA, GABRP, ANKRD17, MRPL28, LMNB1, PFDN1,
TCERG1L, ALMS1, ELOVL6, TENM1, SRRT, TCEA1, PLEKHA5, SON, DPPA3, FBLIM1, CACNA2D1, TNS4, SMC6, PHC1, VWA8, BMP8A, ITM2B, BKGD, CDC73, PPP4R3A, ATAD1, SNAPC3, REM1, PDCD1, COPZ1,
ZNF148, SSTR3, WBP2, LANCL1, ANKZF1, NUP93, TBL2, DGKE, CIDEA, DLGAP3, BASP1, MNAT1, DEMA1, PLPP3, BCL2L11, RBMX, NECTIN1, CIB1, PAH, NRXN3, OVOL1, SPRY4, KIAA0753, MAP4, POU5F1,
ACO1, RB1CC1, SEC61A1, ITIH4, PPP1R1A, ACTR1A, FBXO3, RELN, PJA1, CDS1, CP, ACAD9, PSME4, LAT, SPP1, PPP1R21, IFNG, OR7A5, PTGS1, PTPN13, CYP7B1, LOC81691, SGIP1, UBE2L6, TLE1,
NFKB1, ZNF385A, MTRES1, GOLM1, FGD2, RTF1, RAF1, HIBADH, MRPL52, EIF3M, PTCH2, CHL1, SIK2, PLAAT3, COL18A1, PPP2R5C, DDX39B, FAM161A, APOBEC1, C16orf96, CIMIP2A, SLC24A2, LMAN1, CPE, ADCY5,
FGGY, RHCG, TOR1B, PCNX1, CDKN2AIP, NTAN1, CEP170, MFAP3, EFCAB6, IMPA2, ZNF821, FOXD3, NUP50, COL16A1, C1orf21, LHCGR, LRPPRC, MSH2, NOP58, XPA, PCMTD1, STAC, VMP1, SLC22A12, FNBP1,
AQR, AXIN1, BCAS3, ZNF414, PECAM1, TRPS1, HS6ST1, REXO2, FKBP3, RBPJ, BRINP3, SCD5, ENO1, SPPL3, CCM2, KRAS, SETMAR, TRIP11, DPP6, LACTB, COA3, CSNK2A1, FRAT1, NT5E, TBC1D1,
CDH12, GINS1, TMC7, PPP2R2B, NABP1, GLMP, CEMIP2, TMEM132E, ABCB6, PNKD, BBC3, EPB41L4A, FER, RPH3A, SH2D4B, PYCR2, TRIM45, PACS1, CHCHD5, RNF114, EYA3, RUNX1T1, ATAD2B, SLC7A7, ABL1,
PTGER2, KPNB1, NEIL1, SLC25A36, CAMK1G, ZNF839, CALCOCO2, CEP126, TGIF1, RHD, OSBPL6, OR13C3, ABCD4, SLC35A2, SUZ12, AKR1D1, FAM13C, CPSF6, TENT2, IGSF8, NOL3, ROR2, SDF2, TWF2, RCOR2,
CPXM2, FOXO1, OR1M1, RAX, SMOC2, AFF1, CBY2, ARFRP1, NELFA, POLA1, BFAR, SPRED2, NAA35, CAMK2B, SGSM1, WASF2, MYSM1, C5orf24, FADD, GLYCAM1, POLG2, MAST1, WWC1, ARHGAP19, TBL1X,
CNTD1, ANKEF1, CDCA2, DMRTA1, PPHLN1, SALL4, CSTF1, DFFA, SLC6A11, LRMDA, SMPD2, PSMC2, HSF4, TRIM8, RBM4, CIPC, EP400, CDC42EP4, CYLD, CNGB3, CSTF3, CRLF3, CHRD, DCBLD1, EEA1,
MAP4K1, CCDC38, HPS3, MRM1, SAXO5, RHOA, NUP42, MTMR9, PEX6, PHF19, ARPP19, ARMC9, ABHD11, GLT1D1, UBB, CHKA, TIMELESS, PLEKHH1, UGT2A1, PSIP1, HMGB3, WDR62, RIPK3, MED31, CLDN3,
ATP5PF, PSMD12, OPRD1, FBXO22, PRTG, ITFG2, ZFP42, DNAJC18, FREM2, MMADHC, ZNF569, ABCD2, TSPAN33, PSRC1, SCN3A, GPRIN1, AK2, ASNS, FBXO30, HCK, ZC3H3, CALM2, SLC23A2, SEMA6D, COL14A1,
CFAP263, CDH5, PLEKHB1, WDR7, UBE2V1, PRKCQ, PLXNA1, PHF3, PEX7, C9orf152, HMGCR, CCDC25, FBXL2, SLAIN2, POLR2M, CCNA1, HS6ST2, G3BP2, TFDP2, ASB13, METTL27, CLMB, ZFP2, ANKRD1, ELP6,
EIF3K, TMEM132C, UBAP2, STK32A, CTSD, GOLGA3, GPR37L1, PLP1, PHACTR1, CYP2B6, DNAH2, ZNF48, KNDC1, LYST, SLC16A9, GJA1, RHOT1, CRBN, SRGAP3, FGD4, QKI, GPC4, ZFP91, CHIC1, AP1S3,
TARS1, LIN7C, MSL1, SLC35F2, ILDR1, ZKSCAN2, DTNB, IFITM5, PXMP2, SMAD7, VPS11, CPM, SRSF9, LHFPL6, NLGN3, GPX4, FYB1, LARS2, MOB3B, FGF4, CADPS2, LRIG3, CCN3, MMP20, CCNQ,
ARHGAP10, MAMDC2, SPP2, ESR2, SH2D3C, UNK, TULP4, PRAG1, EGFL6, BACH2, CCS, GPR162, DCDC1, DECR2, LIMCH1, HSPA13, DERL1, ATP11B, APEX1, SRSF3, RAB27A, ENOX1, CFAP100, PIK3CG, COMMD10,
COL4A6, PYCR3, CHIC2, RWDD4, PIM2, TRMT2B, NR2E1, SEC11C, AURKA, RPS21, PALS2, STX2, CPNE5, HELLS, GGCT, GRB2, POLR2A, GAST, PLA2G5, GSTA3, SORBS1, BRINP1, PCDH17, RSPH1, MBOAT7,
SOX13, RNF220, SCMH1, PDZD2, TRIM2, SQLE, GNG2, OTX2, ADRB3, LOC100130301, PURA, FSTL4, TMEM108, LAX1, ATP9A, MND1, LRRC4C, ABCC9, RAB1A, FHOD3, DRAM1, ANXA5, CLASP1, GJB3, JMJD6,
KCTD2, DCTPP1, IL6ST, ZIC4, NSF, TMEM35A, ERGIC1, PCDHGA1, TSHZ2, AAR2, RCOR1, GSS, FRMD5, HM13, ARHGEF3, SIN3A, DPAGT1, NEGR1, GGH, MBTPS2, HSD17B11, SLC7A14, POLR2E, MCF2, NPR3,
FOXP1, DUS1L, COX20, HOXA1, SLC45A2, LCOR, MYO10, AK4, PIK3IP1, NOX3, KRIT1, CHST10, SARAF, RALGDS, IL11RA, NINL, PURG, ACOT12, GLIS3, KNG1, BACE2, EHMT1, SEC63, CYP2G1P, ECHDC2,
DOK5, SEC14L1, DSCC1, UBXN2A, TEX14, WIF1, ALDH7A1, POLR3B, PIK3CB, CITED2, DEF6, FADS2, MAP10, SOCS3, GLO1, CTIF, ARHGAP15, GNB5, VWA3B, RHOJ, SETDB1, IGSF21, ATG14, SPRED1, TBX3,
PLCD3, RBBP5, EYA1, MPPED2, GRSF1, WNT8A, DPP3, QTRT1, FJX1, GET4, ATG5, MBIP, ZMAT5, FBXO34, ZEB2, ERGIC2, MAGI1, ZDHHC6, PPM1A, TM9SF4, TRAF3IP2, RBFA, FNTA, COPS5, GLRX,
SHTN1, REV1, CDH22, PATJ, NUCLEOLIN, UBE2Q1, TUFT1, SCGB3A1, ERCC6L2, GPC6, SPTBN1, CSMD3, ACP1, CD86, MBTPS1, NPRL2, MTMR12, PRR14, SPECC1, DVL3, ATF4, NAT8, HMGXB4, DPYSL4, UCHL1,
TESK2, FMNL1, NDUFB5, VPREB3, TCEA3, MACO1, PCYT1B, SAE1, AEBP2, IGF1, BCL7A, SLC18B1, ZMYND10, PPA2, PDCL2, EBF1, DNAH8, TRIM9, PPP2R5D, PTPRT, SMARCAL1, PROM1, CDADC1, SLC26A7, MSC,
ZNF502, NQO2, MYOZ3, GDAP1, PPP2R2D, ARL3, GAB1, GBP2, TCF4, BCR, PLA2G6, PHB1, TOX, PANK3, SP9, MYL1, RUFY1, GPRC5B, C1QTNF3, STX11, CEP89, NME5, COP1, GNB3, IRF1,
NAA38, COX4I1, F13B, TRPC6, ASPM, ACTL6A, HEXA, GRAMD1B, MGAT3, RORA, PCBD2, PLXNC1, ATP6V1G3, UBQLN4, SASH1, EIF2AK3, GRIK2, NANOG, PAQR4, MYBL2, H2AZ1, HS3ST3B1, KLHDC3, MTA3, DHX40,
FBXO17, NRP2, PDE4D, MIMS2, GIP, AMTN, STX1A, RB1, GGNBP2, PMS1, DCSTAMP, MAGI2, CAMKMT, FTL, SLC7A11, KAT6B, ACYP2, SAMD7, IL7, ABHD12, OGT, CHCHD10, MMS22L, CAMK1D, LDHD,
ZNF281, OAT, FZD2, ACHE, TLR3, TBCA, CERS4, EPB41L4B, RNF208, HSPA8, MEA1, ETNK1, TBC1D12, SLC10A7, DDX47, BMPR1B, SUMO3, SRCAP, NMUR2, ZBTB41, SUN1, TNP1, GNAI2, ARL4C, RAP1B,
SEMA4B, GRINA, MTCL1, MRAS, CRYZ, GRIA3, SARS1, H3-3B, PARP8, CDA, DOCK9, EFCAB11, EIF4E2, CCNC, DERL3, WNK4, FGF5, SYNGR1, TCF3, WDR20, PPARD, OR10G7, LRRD1, CYB5A, NRF1,
TPRKB, SINHCAF, MYOF, ABCG8, SDK2, PDK4, PTN, UBE2G2, FOLH1, KLF5, ACACA, MIS18BP1, UTF1, SOX15, NGF, AKAP12, PTMA, ROR1, NREP, SMTNL1, PLD5, CA13, ZBTB20, KATNAL2, TAF1D,
MBD2, SHE, ADIPOR1, PKP4, BDNF, ZNF7, PEG10, C2CD5, PALM2AKAP2, MLEC, C8orf34, ADSS2, ALDH1A2, SDK1, MECOM, PTPRF, DSC1, HVCN1, VPS35L, MORC3, GOT1L1, PIGX, MCM10, CLNK, KLHL6,
ITPR1, CEP55, PBLD, TMEM45A, DMRT1, CRTAC1, TLE3, PF4, STIMATE-MUSTN1, RNF138, DOP1B, FANCC, CRYGD, PTTG1IP, ZFYVE27, NLRP6, ARRDC1, DBF4, CCDC117, PCSK1N, MACROH2A2, NDOR1, MORN3, ITIH5, EDN1,
EPHA7, KREMEN2, SMAD6, ITLN1, EFHC1, CATSPER3, OPTN, UBTF, COMMD5, MRPL39, HEATR5A, DSE, FAT1, ZNF585A, TMEM11, TMEM81, NCOA3, RIPOR1, C4orf17, PDGFC, EEF1D, TMEM88, CGGBP1, CLTC, TNNI1,
IFNAR1, SYNCRIP, SOCS2, SMIM8, CGA, ZC3HAV1, CNPY3, TNPO3, NPEPPS, DNAJB2, SERPINA3, GNAO1, STN1, MBL2, GSTA2
